Organism: Aspergillus nidulans FGSC A4
Source: Gene Ontology annotations
Aspect: biological process
Evidence codes: IEA electronic annotation

Genes annotated directly (1):
- ANIA_02766 (1-phosphatidylinositol-4-phosphate 5-kinase): involved in, IEA

GO term: 1-phosphatidyl-1D-myo-inositol 4,5-bisphosphate biosynthetic process
The chemical reactions and pathways resulting in the formation of 1-phosphatidyl-1D-myo-inositol 4,5-bisphosphate.
Identifier: GO:1902635
Synonyms: 1-phosphatidyl-1D-myo-inositol 4,5-bisphosphate anabolism; 1-phosphatidyl-1D-myo-inositol 4,5-bisphosphate biosynthesis; 1-phosphatidyl-1D-myo-inositol 4,5-bisphosphate formation; 1-phosphatidyl-1D-myo-inositol 4,5-bisphosphate synthesis; phosphatidylinositol-4,5-bisphosphate biosynthesis; PtdIns(4,5)P(2) biosynthesis
Parent terms: is a phosphatidylinositol phosphate biosynthetic process; is a 1-phosphatidyl-1D-myo-inositol 4,5-bisphosphate metabolic process
